Parkin-FBXW7-Cul1 ubiquitin ligase complex
Sus scrofa, Gene Ontology annotations

A ubiquitin ligase complex containing Parkin (PARK2), the F-box protein FBXW7 (also called SEL-10) and a cullin from the Cul1 subfamily; substrate specificity is conferred by the F-box protein.

Identifier: GO:1990452
Synonyms: Park2-FBXW7-Cul1 complex; Parkin-FBXW7-Cul1 protein complex; Parkin/Cul1/F-box protein complex; PRKN-FBXW7-Cul1 complex
Parent terms: is a ubiquitin ligase complex
Aspect: cellular component
Evidence codes: IEA electronic annotation

Genes annotated directly (2):
- CUL1 (cullin 1): part of, IEA
- FBXW7 (F-box and WD repeat domain containing 7): part of, IEA
